Organism: Homo sapiens
Source: ChEA3 tissue library, innate immunity
Content: genes co-expressed with the factor in samples of this tissue

Co-expressed genes (300):
DUX4L21, DUX4L20, DUX4L22, DUX4L23, DUX4L24, TSPY4, RP11-466P24.5, DUX4L25, RP1-85D24.1, CT476828.20, RP11-118M12.1, PRR23B, PFN3, DUX4L4, DUX4L29, RP11-748L13.2, RP11-559N14.6, AL050303.12, HM190170.1, OR13C6P, PCSK5, NKX1-1, KRT17P4, MXRA5Y, WFIKKN1,
CT476828.21, CT476828.5, MUC6, HMGB3P12, TSEN2P1, GPX5, AFM, AC104057.1, TERF1P4, ACTR3BP2, SERPINA15P, RAB9AP2, KRTAP13-2, AC004004.2, TSPY23P, RP11-758I14.2, RP11-323C15.1, RPS29P2, SGO1P2, CU104787.1, DEFB134, RP11-597K23.1, MTND4P28, TBX22, RP11-736G13.2,
CTD-2537L20.1, RP11-710N8.3, OR7C2, GGTLC2, RP11-278L15.3, PRR18, CDY15P, SCGB2A2, ARF4P2, PRPF19P1, AC010141.1, UGT2A2, NEK4P3, RPL32P14, DEFB113, RP11-726G23.8, RBMY2GP, SPATA31A5, USP9YP31, ATP4A, RP11-529A4.10, RP11-435I3.1, RP11-453N3.1, CYP46A4P, IGHV3-37,
RP11-81B23.1, GFRA4, OR5D18, CFHR4, RP4-608O15.4, RP5-1050K3.3, DRD3, RP11-693I21.1, RP11-814M22.2, OFD1P2Y, RP11-326A19.2, RP11-373N24.2, PANX3, EXOGP1, OR5T3, RP11-550A9.1, SMCO4P1, DEFB118, RP11-1113C11.2, RP5-1014O16.1, MAGEC2, TRAPPC2P4, OR4G3P, OR4F4, FRG2GP,
PROS2P, RP11-285M22.2, MTCYBP20, OR5F1, KRTAP9-2, OR10H5, OR5BN2P, RP11-627K11.5, RP11-728L1.1, PRELID3BP7, RP11-485B17.10, OR6M3P, UBE2Q2P4Y, UBE2Q2P5Y, RP11-273P3.1, CALML5, PPP1R26P5, RP4-639J15.2, RP11-515C16.7, REXO1L8P, OR4R3P, FMO11P, RP11-450H5.4, OR51D1, OR5B17,
KRT18P36, CDY20P, RP11-109F19.1, AC090283.3, OR11I1P, TUBBP11, TRGV11, NEBL, FAM47B, SPINT4, VN1R48P, TFAP2D, OBP2B, OR51N1P, CETN1, RP11-281B1.2, TRIM53CP, ACTL9, OR6C70, CCDC34P1, OR2AI1P, AC018696.1, MTND6P24, CLUHP5, SERBP1P4,
OR6M2P, CTD-2022H16.1, RP11-684B20.1, RP11-160C18.5, RPS3AP17, SPATA19, MTND5P33, RP11-321E2.8, CUL4AP1, OR5P4P, ECM1P1, OR10G8, TUBB8P2, RARRES2P9, PDCL3P1, RP11-75A9.1, RP11-78E6.1, OR5T2, OR5BE1P, RP11-572H4.1, RPS28P1, MTND4LP26, OR52B1P, AC006548.26, AC009238.8,
RP11-537H15.4, RP11-702C7.1, FBXL21P, RP11-529A4.9, CH17-60O17.6, PPP6R2P1, RP3-450M14.1, DUX4L28, RP11-138A23.1, MUC22, RP5-1059H15.1, OR4C48P, WI2-2221J1.1, SCGB1D4, KRTAP8-1, OR7E91P, RP11-500G9.1, OR55B1P, RP11-72M10.2, SUMO2P2, RP11-60C6.6, SPANXN1, OR2AJ1, OR4C13, TAB3P1,
OR52A4P, RPSAP2, CTD-3051L14.13, SNRPGP17, AC010468.3, USP17L1, TAAR3P, RPL23AP22, ADAM7, OR2J3, AC087762.1, ANGPTL5, CCND3P1, RP11-486O13.5, SNX18P2, TMEM248P1, RP11-27G13.5, RP11-356I18.1, AC087499.7, SMIM21, CYP2D8P, DUX4L13, AP002414.1, RP11-1281K21.9, KYNUP3,
IRX1P1, AC010655.1, REG1B, RP11-582E3.5, OR8U8, TSPY3, RPS26P30, RP11-344G13.2, RP3-344J20.1, DRD1, TAF9P1, TAF9P2, AC005351.1, RP11-681L4.2, KRT18P13, MTCO3P16, ZNF114P1, RP11-44N21.2, VDAC2P1, NOX3, TAS2R39, CTD-2278B20.1, RP11-66N5.2, GALNT9, RETNLB,
GPS2P2, RP11-360K13.2, OR5D2P, CERS3, AC026954.6, HMGB3P26, RPL31P49, OR52R1, RP11-272P10.3, OR5M10, AE000660.4, TUBBP9, HMGN1P11, CBX3P8, RP11-500K19.2, OR6C3, PHF2P2, RP11-146F11.4, AE000661.36, AFG3L2P1, CCNL2P1, RP11-368E13.1, CTD-2522B17.8, CCDC63, LLNLR-276E7.1,
RP11-52M17.1, CTD-2319I12.3, OR7E156P, RP11-395N6.4, OR51M1, MRPL32P1, FRG2EP, RP5-945F2.1, TRIM42, STK33P1, LL22NC03-84E4.11, OR4G1P, NPM1P2, TUBA3C, TCP11X2, CTB-47B8.4, OFD1P12Y, FAM120C, RP11-404G16.2, RP11-456N14.6, ANKDD1B, MTND2P22, SCNN1B, RP11-22K10.1, RP11-483E23.4

Transcription factor: BHLHA9 (basic helix-loop-helix family member a9)
